Organism: Sus scrofa
Source: Gene Ontology annotations
Aspect: biological process
Evidence codes: IEA electronic annotation

Genes annotated directly (1):
- SEMA3C (semaphorin 3C): involved in, IEA

GO term: pulmonary myocardium development
The progression of the pulmonary myocardium over time, from its initial formation to the mature structure. The pulmonary myocardium is the myocardial tissue present in the pulmonary vein.
Identifier: GO:0003350
Parent terms: is a striated muscle tissue development; part of venous blood vessel development
